# Germinal Center

Organism: Mus musculus
Source: miEAA, miRWalk Organs mature

microRNAs (1):
- mmu-miR-155-5p
